Organism: Gallus gallus
Source: Gene Ontology annotations
Aspect: biological process
Evidence codes: IDA direct assay

Genes annotated directly (1):
- NR3C1 (nuclear receptor subfamily 3 group C member 1): involved in, IDA (occurs in pituitary gland cell) PMID:15070856

GO term: cellular response to corticosterone stimulus
Any process that results in a change in state or activity of a cell (in terms of movement, secretion, enzyme production, gene expression, etc.) as a result of a corticosterone stimulus. Corticosterone is a 21 carbon steroid hormone of the corticosteroid type, produced in the cortex of the adrenal glands. In many species, corticosterone is the principal glucocorticoid, involved in regulation of fuel metabolism, immune reactions, and stress responses.
Identifier: GO:0071386
Parent terms: is a response to corticosterone; is a cellular response to glucocorticoid stimulus; is a cellular response to mineralocorticoid stimulus; is a cellular response to alcohol; is a cellular response to ketone
